Gene list: nuclear retinoic acid receptor binding
Species: Homo sapiens
Database: Harmonizome dataset GO Molecular Function Annotations 2023
Description: Interacting selectively and non-covalently with the retinoic acid receptor, a ligand-regulated transcription factor belonging to the nuclear receptor superfamily. (Gene Ontology, GO_0042974)
Link: http://amigo.geneontology.org/amigo/term/GO:0042974
Set type: molecular function
Association: gene-molecular function associations from curated gene annotations
Measurement: association by literature curation

Genes (18):
- SNW1 (SNW domain containing 1)
- NRIP1 (nuclear receptor interacting protein 1)
- ACTN4 (actinin alpha 4)
- NCOA6 (nuclear receptor coactivator 6)
- PPARG (peroxisome proliferator activated receptor gamma)
- NR4A2 (nuclear receptor subfamily 4 group A member 2)
- PRMT2 (protein arginine methyltransferase 2)
- HMGA1 (high mobility group AT-hook 1)
- CYP27B1 (cytochrome P450 family 27 subfamily B member 1)
- NSD1 (nuclear receptor binding SET domain protein 1)
- TACC1 (transforming acidic coiled-coil containing protein 1)
- RARG (retinoic acid receptor gamma)
- ARID5A (AT-rich interaction domain 5A)
- CNOT1 (CCR4-NOT transcription complex subunit 1)
- ASXL1 (ASXL transcriptional regulator 1)
- MED9 (mediator complex subunit 9)
- MED1 (mediator complex subunit 1)
- PRAME (PRAME nuclear receptor transcriptional regulator)
